Organism: Homo sapiens
Source: Harmonizome dataset CTD Gene-Chemical Interactions
Set type: chemical
Association: gene-chemical associations by manual literature curation
Measurement: association by literature curation

Genes (53):
CYP1A1 CASP9 HSPA5 PARP1 CCND1 BIRC2 HSPA1A NQO1 VLDLR SRC HSP90B1 BCL2 AHR IL1B AKT1 MGMT TP53 EGFR HSF1 CDC37 ERBB2 TNF CHUK CTNNB1 MAPK3
HSPA4 MAP2K2 HSP90AB1 FGF7 PGR CASP3 EGF CSK RAF1 STUB1 HIF1A CEBPB HSP90AA1 CASP7 ESR1 IL24 PTHLH MAPK1 PTK2 HTT CXCL8 CDH1 BCL2L1 CFTR HPGD
KCNH2 NOS2 MAP2K1

Gene set: geldanamycin
A 19-membered macrocyle incorporating a benzoquinone ring and a lactam functionality. it is an ansamycin antibiotic and thus shows antimicrobial activity against many gram-positive and some gram-negative bacteria. (Chemical Entities of Biological Interest Ontology, CHEBI_5292)
Link: http://ctdbase.org/detail.go?type=chem&acc=C001277
